Organism: Homo sapiens
Source: GeneSigDB
Tissue: Viral
Study organism: Human
Source paper: PMID 18590516, TableS41

Genes (55):
CAD, HNRNPDL, TMEM63A, NOP10, TMEM70, MRPL13, H2AC20, CCDC80, MRPL18, H2AC25, MTSS1, PGAM1, DDIT3, EPB41L1, AL096870.1, LRRCC1, H2AC8, WWP1, LMAN2L, ISG15, REPS1, OAF, AL360181.1, ELOVL6, CD59,
PCSK5, OPTN, H1-2, AHSG, MAL2, PITPNM1, CAMTA1, GNB1, SOX9, H2AC19, UAP1, ABCB6, COMMD8, COCH, PUSL1, GNG5, STAU2, TUBB2A, SERPINC1, OAT, PARK7, EIF4ENIF1, GAL, SPP1, EIF3L,
RPL15, CDCA7, CENPE, P3H2, MARCHF10

Signature: Viral_Ciccaglione08_56genes
Additional file 4. Fold-changes (FC) and functional categories of 57 selected genes (58 probes) modulated by HCV in all replicon clones
